epo signaling pathway
Homo sapiens, Harmonizome dataset Biocarta Pathways

Erythropoietin (EPO) signaling is crucial for the production of blood cell or erythropoiesis and also plays important roles in wound healing and responses to neural injury. EPO is a glycoprotein hormone and also a cytokine whose receptor belongs to type I cytokine receptor. The pathway engages the Jak-Stat intracellular cascade. (Pathway Ontology, PW_0000987)

Link: http://cgap.nci.nih.gov/Pathways/BioCarta/h_epoPathway
Set type: pathway
Association: protein-pathway associations from curated pathways
Measurement: association by literature curation

Genes (11):
- EPO (erythropoietin)
- EPOR (erythropoietin receptor)
- GRB2 (growth factor receptor bound protein 2)
- HRAS (HRas proto-oncogene, GTPase)
- JAK2 (Janus kinase 2)
- PLCG1 (phospholipase C gamma 1)
- PTPN6 (protein tyrosine phosphatase non-receptor type 6)
- SHC1 (SHC adaptor protein 1)
- SOS1 (SOS Ras/Rac guanine nucleotide exchange factor 1)
- STAT5A (signal transducer and activator of transcription 5A)
- STAT5B (signal transducer and activator of transcription 5B)
